Relations of Homo sapiens TFAP2B in MSigDB transcription factor motif sets, through Pathway Commons

TFAP2B has its expression controlled by DDIT3; FOXJ2; FOXO4; GTF2A1; GTF2A2; HOXA4; NFIL3; PAX4; SOX5; SOX9; SREBF1; SRY; TEF; VSX1.